Organism: Mus musculus
Source: MSigDB 2026.2.Mm, GO molecular function

Members (11):
Hdac1, Hdac11, Hdac2, Hdac3, Hdac4, Hdac5, Hdac7, Hdac8, Hdac9, Sirt1, Sirt6

Gene list: GOMF_HISTONE_DEACETYLASE_ACTIVITY_HYDROLYTIC_MECHANISM
histone deacetylase activity, hydrolytic mechanism
Exact source: GO:0141221
